# transcription termination site sequence-specific DNA binding (GO:0001147)

Organism: Homo sapiens
Source: miEAA, GO Annotations indirect mature

microRNAs (33):
- hsa-miR-125a-3p
- hsa-miR-186-5p
- hsa-miR-18a-3p
- hsa-miR-24-3p
- hsa-miR-2467-5p
- hsa-miR-335-5p
- hsa-miR-377-3p
- hsa-miR-3934-3p
- hsa-miR-3934-5p
- hsa-miR-432-5p
- hsa-miR-4477a
- hsa-miR-4477b
- hsa-miR-4694-5p
- hsa-miR-485-3p
- hsa-miR-539-5p
- hsa-miR-541-5p
- hsa-miR-548ac
- hsa-miR-548ae-3p
- hsa-miR-548ah-3p
- hsa-miR-548aj-3p
- hsa-miR-548am-3p
- hsa-miR-548aq-3p
- hsa-miR-548bb-3p
- hsa-miR-548d-3p
- hsa-miR-548h-3p
- hsa-miR-548j-3p
- hsa-miR-548x-3p
- hsa-miR-548z
- hsa-miR-586
- hsa-miR-606
- hsa-miR-760
- hsa-miR-764
- hsa-miR-9-5p
